# ZNF233 (zinc finger protein 233)

Organism: Homo sapiens
Source: ChEA3 tissue library, circulatory
Content: genes co-expressed with the factor in samples of this tissue

Co-expressed genes (300):
CFAP69, TIGD1, CYB5R4, TRAPPC3L, LHFPL5, TPH2, DDHD1, MBD5, NXNL2, KIAA2012, CCDC125, EPPIN, STK33, ZNF37A, HELB, FGF13, GOLGA2P5, TEX9, AKR1B15, RP11-646I6.3, B4GALNT2, RPAP2, IGFL4, CCDC122, DELEC1,
CAPS2, KLRD1, SHPRH, ERVW-1, SPATA6L, ZNF670-ZNF695, AP3B2, PCDHA4, PHC3, ASB4, POU5F2, UBN2, RP11-484L7.2, TTC34, BLOC1S6, AL023806.1, BMS1P1, CLN5, EYS, SERPINA10, CCDC171, ZBTB37, ZC3H11D, OLA1P3, UTS2B,
ZNF280D, CCDC30, SPEF2, ATP10B, KCNJ13, TMC2, UNC80, NOPCHAP1, ZEB2, GPR155, CTD-2554C21.2, NUDT16L2P, PFN1P2, TMEM45A, AC092881.1, ACSM2A, CYP46A1, AC073333.1, PRDM5, CCDC148, N4BP2L2, ZNF480, DYNAP, RP11-1023L17.1, MKLN1,
RP11-124L9.2, FAM47E, TEX35, STK3, POLR1HASP, ODF2L, ZSCAN30, PGBD2, RP11-453N18.1, RP11-33B1.1, VNN3P, KANSL1L, PARP15, NEDD4, GALR1, ZDHHC15, SMAD2, EFCAB13, RP11-455G16.1, AC024560.3, MTRFR, C4BPB, KMT2C, GLB1L3, PUS7L,
AP002962.1, RP11-153M7.3, HTN1, KLF8, SCART1, EFHC1, ZNF44, ADAM32, TET2, SHISA9, RP11-308D16.2, MAGI2, NPAP1, ORC4, RP11-9J18.1, CC2D2B, ZNF37BP, ZNF439, LINC02898, CDKL5, GADL1, LRRTM2, ZNF154, ANKRD36BP2, RP11-504P24.3,
LECT2, WDPCP, KIAA0825, BRWD1, HLA-L, FAM241A, CARINH, CFL1P1, CYSLTR1, PTGR2, RP11-749H20.3, SMG1, APOL4, SZT2, ADH4, ZNF471, ANKLE1, ZNF445, BAZ2B, XRCC2, DPY19L2P2, CYB5R5, ZBTB44, KPNA5, FTO,
CHP2, ASPA, AGO3, ZNF506, ABO, EFCAB6, FAR2P2, ZNF638, KCNV1, ANKRD20A19P, ZNF529, RDH16, ARID1B, CTD-2311M21.2, INTS6, KCNB1, ZBTB25, WHAMMP2, NUFIP2, DMTF1, USF3, MTO1, FAM151B, TAC4, MIPOL1,
ZNF347, MUC20, ATAD2B, ZNF562, INTU, BCLAF3, GPR18, AC008072.1, VMP1, L2HGDH, SHC4, LPP, ACSM2B, LASP1NB, CFLAR, RP11-226E21.4, CCDC144BP, CLEC4E, LNPEP, PDE6A, DLEU1, RUFY3, FNTA, EFCAB5, SREK1,
ZNF546, ZDHHC17, PATE4, MYSM1, OPHN1, INO80D, ATP9B, GOLGA2P11, CD38, ZNF264, ACSBG1, GK5, TAS2R64P, ZMYM6, MAK, SNX13, KYNU, ZNF788P, KIAA1328, WHAMMP3, AL136097.1, MORC4, ANKEF1, SPATA6, SRD5A1,
TMEM229B, POTEC, FRK, SULT1C5P, POU2F1, REV3L, RP11-203I2.2, ATXN7, RP11-386I23.1, FCRL5, SLC35G5, CECR7, ZNF283, CCDC144A, RNPC3, RP11-157K17.5, SYT15, RASEF, SPDYE5, KDM7A, CCDC169, TET1, GCSAML, GRIA1, PTAR1,
ZNF441, ZNF814, OPRM1, DGKH, RCOR3, SFT2D2, ZFP14, TAOK1, ZNF440, GPATCH2L, ARID2, B3GAT1, MARCHF1, RP11-231N9.1, TSHZ2, TBL1XR1, SOX5, ZNF655, SSBP2, DIP2C-AS1, PTEN, ZNRF2, LRCH3, RP5-1021I20.4, CRLF3,
CREBZF, ZNF431, KCNT2, S100PBP, RP11-22B10.3, PPP5D1P, TCEANC2, NOTCH2NLA, ATXN3, C4orf36, SLC35A3, PPM1A, CYP4F11, SHOC1, NAIP, ABCC9, ADGRE2, ADGB, CD180, ZNF736, JAK2, PCCA, ANKRD10, CCDC83, CPLANE1
